iModulon: Noise-2 iModulon
Species: Pseudomonas putida KT2440
Database: iModulonDB, dataset precise321
Function: Noise, PP_1176 hypothetical protein, 135 bp
Category: Uncharacterized
Method: independent component analysis of an RNA expression compendium
Expression variance explained: 0.09%

Member genes:
- PP_1176: conserved protein of unknown function
